Organism: Homo sapiens
Source: Harmonizome dataset Pathway Commons Protein-Protein Interactions
Set type: interacting protein
Association: protein-protein associations from low-throughput or high-throughput protein-protein interaction data
Measurement: association by data aggregation

Genes (7):
NDUFS1, CD86, EDN2, BAG3, UBC, CASP10, EDN1

Set: ECE2
endothelin converting enzyme 2. This gene encodes a member of the M13 family, which includes type 2 integral membrane metallopeptidases. The encoded enzyme is a membrane-bound zinc-dependent metalloprotease. The enzyme catalyzes the cleavage of big endothelin to produce the vasoconstrictor endothelin-1, and plays a role in the processing of several neuroendocrine peptides. It may also have methyltransferase activity. Alternative splicing results in multiple transcript variants. [provided by RefSeq, Aug 2013] (NCBI Entrez Gene Database, 9718)
Link: http://www.ncbi.nlm.nih.gov/gene/9718
